Phenotype: decreased prepulse inhibition
Species: Rattus norvegicus
Database: Rat Genome Database, Mammalian Phenotype annotations
Description: decrease in the ability of a relatively mild stimulus to suppress the response to a strong, startle-eliciting stimulus
Identifier: MP:0009142
Synonyms: decreased PPI; reduced PPI; reduced prepulse inhibition
Parent terms: is a abnormal prepulse inhibition

Genes whose perturbation gives this phenotype (3):
- Nrg1 (neuregulin 1): PMID:21620900
- Pax6 (paired box 6): PMID:21203536
- Nlgn3 (neuroligin 3): PMID:28958035; PMID:24773431
